HCK (HCK proto-oncogene, Src family tyrosine kinase)
Homo sapiens, KEA3, Cheng.PPI library

Content: binding partners compiled by Cheng and colleagues

Interacting proteins (65):
DNM2 DOK2 UNC119 ABI1 PIK3R2 ASAP1 SH3KBP1 PLAUR ABL1 VAV1 IRF2BPL BCR CBL SOS1 PIK3CB RASA1 CHST15 RUFY1 WDCP TSG101 WNT2 ARRB1 CSK SF3B3 FCGR1A
ADAM15 SKAP2 NUCLEOLIN RASA3 CD2AP LCP2 PLCG2 PIK3R1 PAK2 MED28 RAPGEF1 WIPF1 CSF2RB TRPV4 IL6ST ADAM22 DOK1 INPP5D ACTB PLCG1 PECAM1 CCR3 BCAR1 ELMO1 AGK
KHDRBS1 EVL KIT ABL2 MAP4K5 FASLG WAS SPRR2A CSF3R STAT3 SH3BP1 HNRNPK FCGR2A BTK ERBB3
